Organism: Rattus norvegicus
Source: Gene Ontology annotations
Aspect: biological process
Evidence codes: ISO sequence orthology

Genes annotated directly (1):
- Ascl1 (achaete-scute family bHLH transcription factor 1): acts upstream of or within, ISO

Further genes annotated to more specific terms (4):
Olig2 Pax6 Sox6 Nkx2-2

GO term: oligodendrocyte cell fate commitment
The process in which the developmental fate of a cell becomes restricted such that it will develop into an oligodendrocyte.
Identifier: GO:0021779
Parent terms: is a glial cell fate commitment; is a oligodendrocyte differentiation
Child terms with annotated genes: oligodendrocyte cell fate specification (5)
